non-motile cilium assembly
Caenorhabditis elegans, Gene Ontology annotations

The aggregation, arrangement and bonding together of a set of components to form a non-motile cilium.

Identifier: GO:1905515
Synonyms: non-motile cilium formation; nonmotile cilium assembly; nonmotile cilium formation
Parent terms: is a cilium assembly
Aspect: biological process
Evidence codes: IBA biological aspect of ancestor; IEA electronic annotation; IEP expression pattern; IGI genetic interaction; IMP mutant phenotype

Genes annotated directly (36):
- dyf-19 (Fas-binding factor 1 C-terminal domain-containing protein): involved in, IMP PMID:24231678
- dyf-11 (TRAF3-interacting protein 1): involved in, IMP PMID:18245347
- ccep-290 (uncharacterized protein): involved in, IGI with nphp-4 PMID:26982032; IMP PMID:26982032
- tmem-218 (uncharacterized protein): involved in, IGI with nphp-4 PMID:26982032
- che-3 (Cytoplasmic dynein 2 heavy chain 1): involved in, IMP PMID:10790327
- mksr-1 (B9 domain-containing protein 1): involved in, IGI with nphp-4 PMID:18337471; IGI with mks-5 PMID:21422230; IGI with nphp-4 PMID:21422230
- tmem-17 (transmembrane 17 domain-containing protein): involved in, IBA
- tmem-107 (Transmembrane protein 107): involved in, IGI with nphp-4 PMID:26595381; IBA
- bbs-1 (BBSome complex member BBS1): involved in, IEP PMID:14520415; IEA; IBA
- mks-5 (Protein fantom): involved in, IGI with mks-6 PMID:21422230; IGI with nphp-4 PMID:21422230; IGI with mksr-1 PMID:21422230; IGI with mksr-2 PMID:21422230; 5 more
- dyf-6 (Intraflagellar transport protein 46 homolog): involved in, IMP PMID:16648645
- dyf-5 (Serine/threonine-protein kinase dyf-5): involved in, IMP PMID:17420466
- osm-1 (Intraflagellar transport protein osm-1): involved in, IMP PMID:16648645; IMP PMID:2428682
- osm-6 (Intraflagellar transport protein 52 C-terminal domain-containing protein): involved in, IMP PMID:2428682
- tmem-231 (Transmembrane protein 231): involved in, IMP PMID:25869670
- nphp-1 (Nephrocystin-1-like protein): involved in, IMP PMID:18316409; IBA
- dyf-2 (WD repeat-containing protein dyf-2): involved in, IMP PMID:16957054
- mksr-2 (B9 domain-containing protein 2): involved in, IGI with nphp-4 PMID:18337471; IGI with mks-5 PMID:21422230
- osm-12 (BBSome complex member bbs-7): involved in, IEP PMID:14520415; IEA
- bbs-8 (Tetratricopeptide repeat protein 8): involved in, IEP PMID:14520415; IEA; IBA
- nphp-4 (uncharacterized protein): involved in, IMP PMID:18316409; IGI with mks-5 PMID:21422230; IGI with mks-6 PMID:21422230; IGI with mks-3 PMID:21422230; 10 more
- che-13 (Intraflagellar transport protein che-13): involved in, IMP PMID:2428682; IBA
- jbts-14 (Transmembrane protein 237 homolog): involved in, IGI with nphp-4 PMID:22152675
- daf-10 (Intraflagellar transport protein 122 homolog): involved in, IMP PMID:16648645; IBA
- ifta-1 (Anaphase-promoting complex subunit 4-like WD40 domain-containing protein): involved in, IMP PMID:17021254; IBA
- che-12 (Crescerin-like protein che-12): involved in, IMP PMID:18245347; IMP PMID:26378256
- mks-6 (C2 domain-containing protein): involved in, IGI with mks-5 PMID:21422230; IGI with nphp-1 PMID:21422230; IGI with nphp-4 PMID:21422230; IBA
- mks-2 (MecKel-Gruber Syndrome (MKS) homolog): involved in, IGI with nphp-4 PMID:26863025; IMP PMID:26863025; IBA
- bbs-2 (BBSome complex member bbs-2): involved in, IEP PMID:14520415; IEA
- mks-3 (Meckelin): involved in, IGI with nphp-4 PMID:21422230
- arl-13 (ADP-ribosylation factor-like protein 13B): involved in, IMP PMID:20231383; IBA
- osm-3 (Osmotic avoidance abnormal protein 3): involved in, IGI with nphp-4 PMID:26863025; IGI with mks-5 PMID:26863025
- osm-5 (Intraflagellar transport protein 88 homolog): involved in, IMP PMID:11290289; IMP PMID:2428682; IBA
- xbx-1 (Cytoplasmic dynein 2 light intermediate chain 1): involved in, IMP PMID:12802075
- cdkl-1 (Cyclin-dependent kinase-like 1;cyclin-dependent kinase): involved in, IMP PMID:29420175
- fkh-2 (Forkhead box protein fkh-2): involved in, IMP PMID:17510633
